peptidyl-lysine hydroxylation to 5-hydroxy-L-lysine
Gallus gallus, Gene Ontology annotations

The hydroxylation of peptidyl-lysine to peptidyl-5-hydroxy-L-lysine.

Identifier: GO:0018395
Parent terms: is a peptidyl-lysine hydroxylation
Aspect: biological process
Evidence codes: ISS sequence or structural similarity

Genes annotated directly (1):
- JMJD6 (arginine demethylase and lysine hydroxylase): involved in, ISS
